Organism: Homo sapiens
Source: MSigDB 2026.2.Hs, Human Phenotype Ontology

Members (77):
- WDR1 (WD repeat domain 1)
- CD247 (CD247 molecule)
- ZNF341 (zinc finger protein 341)
- MMEL1 (membrane metalloendopeptidase like 1)
- AIRE (autoimmune regulator)
- IL7R (interleukin 7 receptor)
- SPIB (Spi-B transcription factor)
- COPZ1 (coat protein complex I subunit zeta 1)
- IL2RA (interleukin 2 receptor subunit alpha)
- NFKBIA (NFKB inhibitor alpha)
- IL6ST (interleukin 6 cytokine family signal transducer)
- CD40LG (CD40 ligand)
- RAG2 (recombination activating 2)
- EPG5 (ectopic P-granules 5 autophagy tethering factor)
- IKBKB (inhibitor of nuclear factor kappa B kinase subunit beta)
- CARMIL2 (capping protein regulator and myosin 1 linker 2)
- ADA (adenosine deaminase)
- AP3B1 (adaptor related protein complex 3 subunit beta 1)
- LCK (LCK proto-oncogene, Src family tyrosine kinase)
- CD3G (CD3 gamma subunit of T-cell receptor complex)
- ATR (ATR checkpoint kinase)
- DOCK2 (dedicator of cytokinesis 2)
- CYBC1 (cytochrome b-245 chaperone 1)
- MVK (mevalonate kinase)
- TFRC (transferrin receptor)
- CORO1A (coronin 1A)
- TNPO3 (transportin 3)
- IRF4 (interferon regulatory factor 4)
- IL17RA (interleukin 17 receptor A)
- RAG1 (recombination activating 1)
- SREBF1 (sterol regulatory element binding transcription factor 1)
- PIK3R1 (phosphoinositide-3-kinase regulatory subunit 1)
- PIK3CD (phosphatidylinositol-4,5-bisphosphate 3-kinase catalytic subunit delta)
- NFKB2 (nuclear factor kappa B subunit 2)
- IL17RC (interleukin 17 receptor C)
- STK4 (serine/threonine kinase 4)
- NCF2 (neutrophil cytosolic factor 2)
- MAN2B2 (mannosidase alpha class 2B member 2)
- RORC (RAR related orphan receptor C)
- IRF5 (interferon regulatory factor 5)
- JAK3 (Janus kinase 3)
- CARD9 (caspase recruitment domain family member 9)
- RFXANK (regulatory factor X associated ankyrin containing protein)
- STAT1 (signal transducer and activator of transcription 1)
- PGM3 (phosphoglucomutase 3)
- TRAC (T cell receptor alpha constant)
- IL12A (interleukin 12A)
- IL12RB1 (interleukin 12 receptor subunit beta 1)
- IL2RG (interleukin 2 receptor subunit gamma)
- KNSTRN (kinetochore localized astrin (SPAG5) binding protein)
- TNFSF15 (TNF superfamily member 15)
- POU2AF1 (POU class 2 homeobox associating factor 1)
- IL17F (interleukin 17F)
- IKZF2 (IKAROS family zinc finger 2)
- SP110 (SP110 nuclear body protein)
- IKBKG (inhibitor of nuclear factor kappa B kinase regulatory subunit gamma)
- DCLRE1C (DNA cross-link repair 1C)
- CD3E (CD3 epsilon subunit of T-cell receptor complex)
- TRAF3IP2 (TRAF3 interacting protein 2)
- KRT1 (keratin 1)
- ALDH3A2 (aldehyde dehydrogenase 3 family member A2)
- RFXAP (regulatory factor X associated protein)
- MAP3K14 (mitogen-activated protein kinase kinase kinase 14)
- CD3D (CD3 delta subunit of T-cell receptor complex)
- TLR8 (toll like receptor 8)
- RFX5 (regulatory factor X5)
- CLEC7A (C-type lectin domain containing 7A)
- ZAP70 (zeta chain of T cell receptor associated protein kinase 70)
- SDR9C7 (short chain dehydrogenase/reductase family 9C member 7)
- PLCG2 (phospholipase C gamma 2)
- ITPR3 (inositol 1,4,5-trisphosphate receptor type 3)
- STAT3 (signal transducer and activator of transcription 3)
- DOCK8 (dedicator of cytokinesis 8)
- ITGB2 (integrin subunit beta 2)
- CIITA (class II major histocompatibility complex transactivator)
- FOXN1 (forkhead box N1)
- HPGD (15-hydroxyprostaglandin dehydrogenase)

Gene set: HP_UNUSUAL_FUNGAL_SKIN_INFECTION
Unusual fungal skin infection. An increased susceptibility to fungal infection of the skin or subcutaneous tissue, as manifested by a recurrent, severe, or atypically distributed fungal lesion, or by an infection caused by an atypical or opportunistic organism. Common manifestations include chronic mucocutaneous candidiasis or subcutaneous mycoses (such as sporotrichosis caused by Sporothrix species. []
Exact source: HP:5210236
